Organism: Homo sapiens
Source: Harmonizome dataset HMDB Metabolites of Enzymes
Set type: metabolite
Association: protein-metabolite associations by manual literature curation
Measurement: association by literature curation

Genes (8):
- MOGAT3 (monoacylglycerol O-acyltransferase 3)
- LIPE (lipase E, hormone sensitive type)
- ACP6 (acid phosphatase 6, lysophosphatidic)
- MOGAT2 (monoacylglycerol O-acyltransferase 2)
- ENPP6 (ectonucleotide pyrophosphatase/phosphodiesterase 6)
- MGLL (monoglyceride lipase)
- MOGAT1 (monoacylglycerol O-acyltransferase 1)
- AGK (acylglycerol kinase)

Set: MG(20:0/0:0/0:0)
Link: http://www.hmdb.ca/metabolites/HMDB11572
